Phenotype: Hypernasal speech
Species: Homo sapiens
Database: Human Phenotype Ontology gene annotations
Description: A type of speech characterized by the presence of an abnormally increased nasal airflow during speech associated with structural abnormality of the nasal passages.
Identifier: HP:0001611
Synonyms: Hypernasal voice; Nasal speech; Nasal voice
Parent terms: is a Abnormality of the voice

Genes with this phenotype in their diseases (112):
- DYNC1I2 (dynein cytoplasmic 1 intermediate chain 2): neurodevelopmental disorder with microcephaly and structural brain anomalies (OMIM:618492)
- SNHG14 (small nucleolar RNA host gene 14): Prader-Willi syndrome (OMIM:176270, frequent)
- COL9A1 (collagen type IX alpha 1 chain): Stickler syndrome, type 4 (OMIM:614134, 2/3)
- SEC24C (SEC24 homolog C, COPII component): 22q11.2 deletion syndrome (ORPHA:567, very frequent)
- TRAPPC11 (trafficking protein particle complex subunit 11): Triple A syndrome (ORPHA:869, frequent)
- GRHL3 (grainyhead like transcription factor 3): Cleft velum (ORPHA:99772, occasional); Submucosal cleft palate (ORPHA:155878, frequent)
- LIFR (LIF receptor subunit alpha): Stüve-Wiedemann syndrome 1 (OMIM:601559)
- UNC45B (unc-45 myosin chaperone B): myofibrillar myopathy 11 (OMIM:619178, 1/1)
- SET (SET nuclear proto-oncogene): intellectual developmental disorder, autosomal dominant 58 (OMIM:618106, 1/5)
- IL1RAPL1 (interleukin 1 receptor accessory protein like 1): intellectual developmental disorder, X-linked 21 (OMIM:300143, 2/5)
- ARHGEF38 (Rho guanine nucleotide exchange factor 38): Cleft lip/palate (ORPHA:199306, occasional)
- RIC1 (RIC1 partner of RAB6A GEF complex): Cleft lip/palate (ORPHA:199306, occasional)
- TWNK (twinkle mtDNA helicase): sensory ataxic neuropathy, dysarthria, and ophthalmoparesis (OMIM:607459, 2/7)
- NONO (non-POU domain containing octamer binding): intellectual developmental disorder, X-linked, syndromic 34 (OMIM:300967, 3/3); Macrocephaly-intellectual disability-left ventricular non compaction syndrome (ORPHA:466791, frequent)
- AMER1 (APC membrane recruitment protein 1): osteopathia striata with cranial sclerosis (OMIM:300373)
- PWRN1 (Prader-Willi region non-protein coding RNA 1): Prader-Willi syndrome (OMIM:176270, frequent)
- MSX1 (msh homeobox 1): Cleft lip and alveolus (ORPHA:141291, frequent); Cleft lip/palate (ORPHA:199306, occasional)
- PDGFRA (platelet derived growth factor receptor alpha): Cleft lip/palate (ORPHA:199306, occasional)
- BCL11A (BCL11 transcription factor A): 2p15p16.1 microdeletion syndrome (ORPHA:261349, occasional)
- CAMKMT (calmodulin-lysine N-methyltransferase): 2p21 microdeletion syndrome (ORPHA:163693, very frequent)
- BAG3 (BAG cochaperone 3): myofibrillar myopathy 6 (OMIM:612954, 1/3)
- PREPL (prolyl endopeptidase like): Hypotonia-cystinuria syndrome (ORPHA:163690, very frequent); 2p21 microdeletion syndrome (ORPHA:163693, very frequent)
- DGCR2 (DiGeorge syndrome critical region gene 2): velocardiofacial syndrome (OMIM:192430)
- UFD1 (ubiquitin recognition factor in ER associated degradation 1): 22q11.2 deletion syndrome (ORPHA:567, very frequent)
- JMJD1C (jumonji domain containing 1C): 22q11.2 deletion syndrome (ORPHA:567, very frequent)
- DLX4 (distal-less homeobox 4): Cleft lip/palate (ORPHA:199306, occasional)
- TUBB6 (tubulin beta 6 class V): facial palsy, congenital, with ptosis and velopharyngeal dysfunction (OMIM:617732, 11/11)
- TPM3 (tropomyosin 3): Cap myopathy (ORPHA:171881, occasional)
- LRP12 (LDL receptor related protein 12): oculopharyngodistal myopathy 1 (OMIM:164310)
- NECTIN1 (nectin cell adhesion molecule 1): Cleft lip and alveolus (ORPHA:141291, frequent); Cleft lip/palate (ORPHA:199306, occasional)
- SYT2 (synaptotagmin 2): myasthenic syndrome, congenital, 7B, presynaptic, autosomal recessive (OMIM:619461, 2/7)
- ARHGAP29 (Rho GTPase activating protein 29): Cleft lip/palate (ORPHA:199306, occasional)
- SNORD116-1 (small nucleolar RNA, C/D box 116-1): Prader-Willi syndrome (OMIM:176270, frequent)
- REL (REL proto-oncogene, NF-kB subunit): 2p15p16.1 microdeletion syndrome (ORPHA:261349, occasional)
- TFAP2A (transcription factor AP-2 alpha): branchiooculofacial syndrome (OMIM:113620); Branchio-oculo-facial syndrome (ORPHA:1297, frequent)
- DGCR8 (DGCR8 microprocessor complex subunit): velocardiofacial syndrome (OMIM:192430)
- MYMX (myomixer, myoblast fusion factor): Carey-Fineman-Ziter syndrome 2 (OMIM:619941, 1/2)
- MAGEL2 (MAGE family member L2): Prader-Willi syndrome (OMIM:176270, frequent)
- TPM2 (tropomyosin 2): Cap myopathy (ORPHA:171881, occasional)
- SNORD115-1 (small nucleolar RNA, C/D box 115-1): Prader-Willi syndrome (OMIM:176270, frequent)
- SNRPN (small nuclear ribonucleoprotein polypeptide N): Prader-Willi syndrome due to translocation (ORPHA:177907, occasional)
- HIRA (histone cell cycle regulator): 22q11.2 deletion syndrome (ORPHA:567, very frequent)
- ERI1 (exoribonuclease 1): spondyloepimetaphyseal dysplasia, Guo-Campeau type (OMIM:620663, 2/2)
- PABPN1 (poly(A) binding protein nuclear 1): oculopharyngeal muscular dystrophy 1 (OMIM:164300, 1/1)
- SRPX2 (sushi repeat containing protein X-linked 2): Rolandic epilepsy-speech dyspraxia syndrome (ORPHA:163721, occasional)
- GP1BB (glycoprotein Ib platelet subunit beta): 22q11.2 deletion syndrome (ORPHA:567, very frequent)
- SLC18A2 (solute carrier family 18 member A2): Brain dopamine-serotonin vesicular transport disease (ORPHA:352649, very frequent); brain dopamine-serotonin vesicular transport disease (OMIM:618049, 1/1)
- FOXP2 (forkhead box P2): 7q31 microdeletion syndrome (ORPHA:251061, occasional)
- MKRN3-AS1 (MKRN3 antisense RNA 1): Prader-Willi syndrome (OMIM:176270, frequent)
- MATR3 (matrin 3): Vocal cord and pharyngeal distal myopathy (ORPHA:600, frequent)
- TBX1 (T-box transcription factor 1): 22q11.2 deletion syndrome (ORPHA:567, very frequent); DiGeorge syndrome (OMIM:188400); 22q11.2 duplication syndrome (ORPHA:1727, frequent); 1 more
- ZBTB18 (zinc finger and BTB domain containing 18): intellectual developmental disorder, autosomal dominant 22 (OMIM:612337, 1/1)
- NPAP1 (nuclear pore associated protein 1): Prader-Willi syndrome (OMIM:176270, frequent)
- MED12 (mediator complex subunit 12): Lujan-Fryns syndrome (ORPHA:776, very frequent); intellectual developmental disorder, X-linked, syndromic, Lujan-Fryns type (OMIM:309520)
- CRLF1 (cytokine receptor like factor 1): Cold-induced sweating syndrome 1 (OMIM:272430)
- NDC1 (NDC1 transmembrane nucleoporin): neurodevelopmental disorder with achalasia, polyneuropathy, and alacrima (OMIM:621328, 5/5)
- RILPL1 (Rab interacting lysosomal protein like 1): oculopharyngodistal myopathy 4 (OMIM:619790, 1/2)
- PQBP1 (polyglutamine binding protein 1): Renpenning syndrome (OMIM:309500)
- AAAS (aladin WD repeat nucleoporin): Triple A syndrome (ORPHA:869, frequent)
- UPF3B (UPF3B regulator of nonsense mediated mRNA decay): Lujan-Fryns syndrome (ORPHA:776, very frequent); intellectual developmental disorder, X-linked, syndromic 14 (OMIM:300676, 4/11)
- PHF8 (PHD finger protein 8): intellectual developmental disorder, X-linked, syndromic, Siderius type (OMIM:300263)
- CEP104 (centrosomal protein 104): autosomal recessive intellectual developmental disorder 77 (OMIM:619988, 1/1)
- PCNT (pericentrin): Microcephalic osteodysplastic primordial dwarfism type II (ORPHA:2637, very frequent)
- XPO1 (exportin 1): 2p15p16.1 microdeletion syndrome (ORPHA:261349, occasional)
- TP63 (tumor protein p63): Cleft lip and alveolus (ORPHA:141291, frequent); Cleft lip/palate (ORPHA:199306, occasional)
- CADM3 (cell adhesion molecule 3): Charcot-Marie-Tooth disease, axonal, type 2FF (OMIM:619519, 1/4)
- ESS2 (ess-2 spliceosome associated protein): velocardiofacial syndrome (OMIM:192430)
- MYH3 (myosin heavy chain 3): Freeman-Sheldon syndrome (ORPHA:2053, frequent); Freeman-Sheldon syndrome (OMIM:193700)
- MYOT (myotilin): Distal myotilinopathy (ORPHA:98911, frequent)
- IQSEC2 (IQ motif and Sec7 domain ArfGEF 2): Microduplication Xp11.22p11.23 syndrome (ORPHA:217377, frequent)
- NALCN (sodium leak channel, non-selective): Freeman-Sheldon syndrome (ORPHA:2053, frequent)
- COBLL1 (cordon-bleu WH2 repeat protein like 1): Cleft lip/palate (ORPHA:199306, occasional)
- NOTCH3 (notch receptor 3): lateral meningocele syndrome (OMIM:130720, 4/4)
- KANSL1 (KAT8 regulatory NSL complex subunit 1): Koolen-de Vries syndrome (OMIM:610443, 6/12)
- SELENON (selenoprotein N): rigid spine muscular dystrophy 1 (OMIM:602771)
- HERC2 (HECT and RLD domain containing E3 ubiquitin protein ligase 2): Prader-Willi syndrome (OMIM:176270, frequent)
- MEGF10 (multiple EGF like domains 10): MEGF10-related myopathy (OMIM:614399); congenital myopathy 10B (OMIM:620249, 4/4)
- ZDHHC9 (zDHHC palmitoyltransferase 9): Lujan-Fryns syndrome (ORPHA:776, very frequent)
- UBB (ubiquitin B): Cleft velum (ORPHA:99772, occasional); Submucosal cleft palate (ORPHA:155878, frequent)
- GRIN2A (glutamate ionotropic receptor NMDA type subunit 2A): Rolandic epilepsy-speech dyspraxia syndrome (ORPHA:163721, occasional)
- MKRN3 (makorin ring finger protein 3): Prader-Willi syndrome (OMIM:176270, frequent)
- PLEC (plectin): Plectin-related limb-girdle muscular dystrophy R17 (ORPHA:254361, occasional)
- SMS (spermine synthase): X-linked intellectual disability, Snyder type (ORPHA:3063, frequent); intellectual developmental disorder, X-linked, syndromic, Snyder-Robinson type (OMIM:309583)
- ARVCF (ARVCF delta catenin family member): 22q11.2 deletion syndrome (ORPHA:567, very frequent)
- SPG7 (SPG7 matrix AAA peptidase subunit, paraplegin): Spastic paraplegia type 7 (ORPHA:99013, frequent); Primary lateral sclerosis (ORPHA:35689, occasional)
- DGCR6 (DiGeorge syndrome critical region gene 6): velocardiofacial syndrome (OMIM:192430)
- PPM1B (protein phosphatase, Mg2+/Mn2+ dependent 1B): 2p21 microdeletion syndrome (ORPHA:163693, very frequent)
- PYROXD1 (pyridine nucleotide-disulphide oxidoreductase domain 1): myofibrillar myopathy 8 (OMIM:617258, 9/9)
- DLG1 (discs large MAGUK scaffold protein 1): Cleft lip/palate (ORPHA:199306, occasional)
- CAMTA1 (calmodulin binding transcription activator 1): cerebellar dysfunction with variable cognitive and behavioral abnormalities (OMIM:614756, 1/3)
- IRF6 (interferon regulatory factor 6): Cleft lip and alveolus (ORPHA:141291, frequent); Cleft lip/palate (ORPHA:199306, occasional)
- POLG (DNA polymerase gamma, catalytic subunit): sensory ataxic neuropathy, dysarthria, and ophthalmoparesis (OMIM:607459, 2/7)
- SCN4A (sodium voltage-gated channel alpha subunit 4): paramyotonia congenita of Von Eulenburg (OMIM:168300, 1/1); congenital myopathy 22A, classic (OMIM:620351, 1/5)
- SHOC2 (SHOC2 leucine rich repeat scaffold protein): Noonan syndrome-like disorder with loose anagen hair 1 (OMIM:607721, 10/31)
- MYPN (myopalladin): Cap myopathy (ORPHA:171881, occasional)
- MUSK (muscle associated receptor tyrosine kinase): congenital myasthenic syndrome 9 (OMIM:616325, 2/7)
- PWAR1 (Prader Willi/Angelman region RNA 1): Prader-Willi syndrome (OMIM:176270, frequent)
- RREB1 (ras responsive element binding protein 1): 22q11.2 deletion syndrome (ORPHA:567, very frequent)
- CNOT2 (CCR4-NOT transcription complex subunit 2): intellectual developmental disorder with nasal speech, dysmorphic facies, and variable skeletal anomalies (OMIM:618608, 3/4)
- SNRPB (small nuclear ribonucleoprotein polypeptides B and B1): cerebrocostomandibular syndrome (OMIM:117650)
- CDH1 (cadherin 1): Cleft lip/palate (ORPHA:199306, occasional)
- MGP (matrix Gla protein): Keutel syndrome (OMIM:245150)
- ATP6V0A2 (ATPase H+ transporting V0 subunit a2): Wrinkly skin syndrome (ORPHA:2834, very frequent); wrinkly skin syndrome (OMIM:278250)
- KDM6B (lysine demethylase 6B): neurodevelopmental disorder with coarse facies and mild distal skeletal abnormalities (OMIM:618505, 1/1)
- COMT (catechol-O-methyltransferase): 22q11.2 deletion syndrome (ORPHA:567, very frequent)
- SLC3A1 (solute carrier family 3 member 1): Hypotonia-cystinuria syndrome (ORPHA:163690, very frequent); 2p21 microdeletion syndrome (ORPHA:163693, very frequent)
- BMP4 (bone morphogenetic protein 4): Cleft lip/palate (ORPHA:199306, occasional)
- GMPPA (GDP-mannose pyrophosphorylase A): alacrima, achalasia, and impaired intellectual development syndrome (OMIM:615510, 4/12); Triple A syndrome (ORPHA:869, frequent)
- ATG7 (autophagy related 7): spinocerebellar ataxia, autosomal recessive 31 (OMIM:619422, 2/12)
- SRCAP (Snf2 related CREBBP activator protein): Floating-Harbor syndrome (ORPHA:2044, occasional)
- JPH1 (junctophilin 1): congenital myopathy 25 (OMIM:620964, 1/1)
- MGME1 (mitochondrial genome maintenance exonuclease 1): mitochondrial DNA depletion syndrome 11 (OMIM:615084); Progressive external ophthalmoplegia-myopathy-emaciation syndrome (ORPHA:352447, frequent)
